Phenotype: decreased ceramide level
Species: Mus musculus
Database: Mouse Genome Informatics, Mammalian Phenotype annotations of single-gene genotypes
Description: decreased concentrations of ceramide
Identifier: MP:0020583
Synonyms: reduced ceramide level
Parent terms: is a abnormal ceramide level; is a decreased lipid level

Genes whose perturbation gives this phenotype (4):
- Nipal4 (NIPA-like domain containing 4): Nipal4<tm1Akih>/Nipal4<tm1Akih> PMID:29174370
- Cyp4f39 (cytochrome P450, family 4, subfamily f, polypeptide 39): Cyp4f39<em1Akih>/Cyp4f39<em1Akih> PMID:31356814
- Pklr (pyruvate kinase liver and red blood cell): Pklr<em1Appsc>/Pklr<em1Appsc> PMID:35988463
- Degs2 (delta 4-desaturase, sphingolipid 2): Degs2<tm1Akih>/Degs2<tm1Akih> PMID:36907437
